Organism: Dictyostelium discoideum
Source: Gene Ontology annotations
Aspect: molecular function
Evidence codes: IBA biological aspect of ancestor

Genes annotated directly: enables, IBA (4):
- dnajc3 (DNAJ heat shock N-terminal domain-containing protein)
- DDB_G0283971 (hypothetical protein)
- DDB_G0272983 (hypothetical protein)
- DDB_G0282845 (hypothetical protein)

GO term: misfolded protein binding
Binding to a misfolded protein.
Identifier: GO:0051787
Parent terms: is a protein binding
